GO term: protein localization to microvillus
Species: Rattus norvegicus
Database: Gene Ontology annotations
Description: A process in which a protein is transported to, or maintained in, a location within a microvillus.
Identifier: GO:1904106
Synonyms: protein localisation in microvillus; protein localisation to microvillus; protein localization in microvillus
Parent terms: is a protein localization to actin cytoskeleton
Aspect: biological process
Evidence codes: IBA biological aspect of ancestor; IEA electronic annotation; ISO sequence orthology

Genes annotated directly (2):
- Anks4b (ankyrin repeat and sterile alpha motif domain containing 4B): involved in, IBA; IEA; ISO
- Ush1c (USH1 protein network component harmonin): involved in, IEA; ISO
